protein folding
Bos taurus, Gene Ontology annotations

The process of assisting in the covalent and noncovalent assembly of single chain polypeptides or multisubunit complexes into the correct tertiary structure.

Identifier: GO:0006457
Parent terms: is a cellular process; part of protein maturation
Child terms with annotated genes: 'de novo' protein folding (7); protein folding in endoplasmic reticulum (7); protein refolding (17)
Aspect: biological process
Evidence codes: IBA biological aspect of ancestor; IDA direct assay; IEA electronic annotation; ISS sequence or structural similarity

Genes annotated directly (17):
- ERO1A (endoplasmic reticulum oxidoreductase 1 alpha): involved in, ISS
- ZPR1 (ZPR1 zinc finger): involved in, ISS; IBA
- FKBP5 (FKBP prolyl isomerase 5): involved in, IBA; IEA
- MESD (mesoderm development LRP chaperone): involved in, IEA; ISS
- PPID (peptidylprolyl isomerase D): involved in, IDA PMID:16650407; IEA; ISS; IBA
- HSPB1 (heat shock protein family B (small) member 1): involved in, ISS; IEA
- FKBP6 (FKBP prolyl isomerase family member 6 (inactive)): involved in, IEA; ISS
- CHORDC1 (cysteine and histidine rich domain containing 1): involved in, ISS; IEA
- TBCD (tubulin folding cofactor D): involved in, IDA PMID:20740604; IBA; IEA
- PPIB (peptidylprolyl isomerase B): involved in, IEA; ISS; IBA
- DNAJC5 (DnaJ heat shock protein family (Hsp40) member C5): involved in, IBA; IEA
- CLU (clusterin): involved in, ISS
- DNAJB14 (DnaJ heat shock protein family (Hsp40) member B14): involved in, ISS; IBA
- FKBP4 (FKBP prolyl isomerase 4): involved in, IBA; ISS
- CRTAP (cartilage associated protein): involved in, ISS
- PTGES3 (prostaglandin E synthase 3): involved in, IBA; IEA
- DNAJB12 (DnaJ heat shock protein family (Hsp40) member B12): involved in, ISS; IBA

Genes annotated directly: involved in, IEA (55):
A0A3Q1LJJ1, A0A3Q1LTQ4, A0A3Q1LUN8, A0AAF6YQ55, A0ABI0NKM5, A0ABI0NMT7, A0ABI0P0L7, ATPAF2, BAG1, BAG3, CANX, CCDC47, CD74, CDC123, CLPX, COA3, COX14, COX19, CWC27, DNAJA1, DNAJA2, DNAJA3, DNAJA4, DNAJB11, DNAJB13,
DNAJC7, GRPEL1, GRPEL2, HSPA9, HSPB6, HYPK, LOC615521, LYRM7, MKKS, NPPA, NPPB, NPPC, PDRG1, PET100, PEX19, PFDN5, PPIG, PPIL1, PPIL2, PPIL3, PSMD9, RIC3, RIC8A, RIC8B, SERPINH1,
TAPBP, TOR1A, TUBA1A, WDR83OS, ZMYND10

Genes annotated directly: involved in, IBA (27):
- AHSA2 (activator of HSP90 ATPase homolog 2)
- ARL2 (ADP ribosylation factor like GTPase 2)
- CDC37L1 (cell division cycle 37 like 1, HSP90 cochaperone)
- DNAJB6 (DnaJ heat shock protein family (Hsp40) member B6)
- DNAJB8 (DnaJ heat shock protein family (Hsp40) member B8)
- DNAJC18 (DnaJ heat shock protein family (Hsp40) member C18)
- ERP27 (endoplasmic reticulum protein 27)
- ERP44 (endoplasmic reticulum protein 44)
- F1MNW5
- F1MY24
- FKBP10 (FKBP prolyl isomerase 10)
- FKBP1A (FKBP prolyl isomerase 1A)
- FKBP1B (FKBP prolyl isomerase 1B)
- FKBP8 (FKBP prolyl isomerase 8)
- FKBP9 (FKBP prolyl isomerase 9)
- HSPA4 (heat shock protein family A (Hsp70) member 4)
- HSPH1 (heat shock protein family H (Hsp110) member 1)
- LOC112445968 (peptidyl-prolyl cis-trans isomerase FKBP1A-like)
- NUDC (nuclear distribution C, dynein complex regulator)
- P4HB (prolyl 4-hydroxylase subunit beta)
- PDCL2 (phosducin like 2)
- PDIA4 (protein disulfide isomerase family A member 4)
- PDILT (protein disulfide isomerase like, testis expressed)
- QSOX2 (quiescin sulfhydryl oxidase 2)
- TTC4 (tetratricopeptide repeat domain 4)
- TXNDC5 (thioredoxin domain containing 5)
- UNC45B (unc-45 myosin chaperone B)

Genes annotated directly: involved in, IEA; IBA (44):
A0A3Q1MBC6, AHSP, CALR, CALR3, CCT2, CCT3, CCT4, CCT5, CCT6A, CCT6B, CCT7, CCT8, CDC37, CLGN, DNAJB1, DNAJB4, DNAJB5, DNAJC25, G3N2V5, G3X861, HSP90AA1, HSP90AB1, HSP90B1, HSPD1, HSPE1,
LOC101905125, LOC613401, LOC786614, PDCL3, PDIA3, PDIA5, PFDN1, PFDN2, PFDN4, PFDN6, PPIA, PPIC, PPIE, PPIF, PPIH, RANBP2, TCP1, TRAP1, VBP1

Further genes annotated to more specific terms (22):
- A0AAA9SI25
- CRYAB (crystallin alpha B)
- DNAJC10 (DnaJ heat shock protein family (Hsp40) member C10)
- DNAJC2 (DnaJ heat shock protein family (Hsp40) member C2)
- DNAJC3 (DnaJ heat shock protein family (Hsp40) member C3)
- ENTPD5 (ectonucleoside triphosphate diphosphohydrolase 5 (inactive))
- ERO1B (endoplasmic reticulum oxidoreductase 1 beta)
- ERP29 (endoplasmic reticulum protein 29)
- HSPA13 (heat shock protein family A (Hsp70) member 13)
- HSPA14 (heat shock protein family A (Hsp70) member 14)
- HSPA1A (heat shock protein family A (Hsp70) member 1A)
- HSPA1L (heat shock 70kDa protein 1-like)
- HSPA2 (heat shock protein family A (Hsp70) member 2)
- HSPA5 (heat shock protein family A (Hsp70) member 5)
- HSPA6 (heat shock protein family A (Hsp70) member 6)
- HSPA8 (heat shock protein family A (Hsp70) member 8)
- LONP1 (lon peptidase 1, mitochondrial)
- PBDC1 (polysaccharide biosynthesis domain containing 1)
- SDF2 (stromal cell derived factor 2)
- SDF2L1 (stromal cell derived factor 2 like 1)
- SELENOF (selenoprotein F)
- TELO2 (telomere maintenance 2)
